GO term: U12-type spliceosomal complex
Species: Canis lupus familiaris
Database: Gene Ontology annotations
Description: Any spliceosomal complex that forms during the splicing of a messenger RNA primary transcript to excise an intron; the series of U12-type spliceosomal complexes is involved in the splicing of the majority of introns that contain atypical AT-AC terminal dinucleotides, as well as other non-canonical introns. The entire splice site signal, not just the terminal dinucleotides, is involved in determining which spliceosome utilizes the site.
Identifier: GO:0005689
Synonyms: minor (U12-type) spliceosomal complex; minor spliceosomal complex
Parent terms: is a spliceosomal complex
Child terms with annotated genes: U12-type precatalytic spliceosome (20); U12-type catalytic step 2 spliceosome (23)
Aspect: cellular component
Evidence codes: IBA biological aspect of ancestor; IEA electronic annotation

Genes annotated directly (1):
- ZCRB1 (zinc finger CCHC-type and RNA binding motif containing 1): part of, IEA; IBA

Genes annotated directly: part of, IBA; IEA (8):
RBM41 SNRNP35 A0A8I3S472 LOC111098242 RNPC3 SNRNP48 SNRNP25 SF3B2

Genes annotated directly: part of, IEA (12):
- SF3B1 (splicing factor 3b subunit 1)
- PDCD7 (programmed cell death 7)
- SCNM1 (sodium channel modifier 1)
- SF3B5 (splicing factor 3b subunit 5)
- SF3B3 (splicing factor 3b subunit 3)
- LSM7 (LSM7 homolog, U6 small nuclear RNA and mRNA degradation associated)
- SNRPG (small nuclear ribonucleoprotein polypeptide G)
- SNRPB (small nuclear ribonucleoprotein polypeptides B and B1)
- SF3B4 (splicing factor 3b subunit 4)
- DHX15 (DEAH-box helicase 15)
- A0A8I3S655
- LOC119874741 (splicing factor 3B subunit 6)

Further genes annotated to more specific terms (23):
- ARMC7 (armadillo repeat containing 7)
- BUD13 (BUD13 homolog)
- CDC5L (cell division cycle 5 like)
- CENATAC (centrosomal AT-AC splicing factor)
- CRNKL1 (crooked neck pre-mRNA splicing factor 1)
- CWC22 (CWC22 spliceosome associated protein homolog)
- DDX23 (DEAD-box helicase 23)
- DHX16 (DEAH-box helicase 16)
- EFTUD2 (elongation factor Tu GTP binding domain containing 2)
- PLRG1 (pleiotropic regulator 1)
- PPIL2 (peptidylprolyl isomerase like 2)
- PRPF3 (pre-mRNA processing factor 3)
- PRPF31 (pre-mRNA processing factor 31)
- PRPF4 (pre-mRNA splicing tri-snRNP complex factor PRPF4)
- PRPF6 (pre-mRNA processing factor 6)
- PRPF8 (pre-mRNA processing factor 8)
- RBM48 (RNA binding motif protein 48)
- RBMX2 (RNA binding motif protein X-linked 2)
- SART1 (spliceosome associated factor 1, recruiter of U4/U6.U5 tri-snRNP)
- SNIP1 (Smad nuclear interacting protein 1)
- SNRNP40 (small nuclear ribonucleoprotein U5 subunit 40)
- SRRM1 (serine and arginine repetitive matrix 1)
- USP39 (ubiquitin specific peptidase 39)
